Organism: Mus musculus
Source: miEAA, miRTarBase mature

microRNAs (1):
- mmu-miR-325-3p

microRNA set: Gjb2
